Organism: Homo sapiens
Source: miEAA, miRTarBase mature

microRNAs (28):
hsa-miR-122-5p, hsa-miR-1252-5p, hsa-miR-130b-3p, hsa-miR-148a-3p, hsa-miR-148b-3p, hsa-miR-152-3p, hsa-miR-153-3p, hsa-miR-3148, hsa-miR-3609, hsa-miR-3613-3p, hsa-miR-3616-5p, hsa-miR-362-5p, hsa-miR-4524b-3p, hsa-miR-4635, hsa-miR-4668-5p, hsa-miR-4670-3p, hsa-miR-500b-5p, hsa-miR-501-5p, hsa-miR-548ah-5p, hsa-miR-548az-5p, hsa-miR-548t-5p, hsa-miR-5591-3p, hsa-miR-573, hsa-miR-595, hsa-miR-651-3p,
hsa-miR-6882-5p, hsa-miR-8070, hsa-miR-93-5p

microRNA set: HCCS
